Organism: Mus musculus
Source: MSigDB 2026.2.Mm, Mammalian Phenotype Ontology

Members (16):
- Bbs4 (Bardet-Biedl syndrome 4)
- Bbs5 (Bardet-Biedl syndrome 5)
- Capza2 (capping actin protein of muscle Z-line subunit alpha 2)
- Cul3 (cullin 3)
- Filip1 (filamin A interacting protein 1)
- Foxo6 (forkhead box O6)
- Frmd5 (FERM domain containing 5)
- Hivep2 (human immunodeficiency virus type I enhancer binding protein 2)
- Lrrtm1 (leucine rich repeat transmembrane neuronal 1)
- Mmp9 (matrix metallopeptidase 9)
- Nexmif (neurite extension and migration factor)
- Rock2 (Rho-associated coiled-coil containing protein kinase 2)
- Smc3 (structural maintenance of chromosomes 3)
- Supt16 (SPT16, facilitates chromatin remodeling subunit)
- Trap1 (TNF receptor-associated protein 1)
- Vrk3 (vaccinia related kinase 3)

Set: MP_ABNORMAL_DENDRITIC_SPINE_LENGTH
any anomaly in the distance from the base to head of a dendritic spine
Exact source: MP:0020509
